# GO0071479 cellular response to ionizing radiation

Organism: Rattus norvegicus
Source: miEAA, miRWalk GO mature

microRNAs (9):
- rno-miR-124-3p
- rno-miR-208a-3p
- rno-miR-24-3p
- rno-miR-29b-3p
- rno-miR-30a-5p
- rno-miR-30b-5p
- rno-miR-30c-5p
- rno-miR-30d-5p
- rno-miR-30e-5p
